4-alpha-hydroxytetrahydrobiopterin dehydratase activity
Macaca mulatta, Gene Ontology annotations

Catalysis of the reaction: (6R)-6-(L-erythro-1,2-dihydroxypropyl)-5,6,7,8-tetrahydro-4a-hydroxypterin = (6R)-6-(L-erythro-1,2-dihydroxypropyl)-7,8-dihydro-6H-pterin + H2O.

Identifier: GO:0008124
Synonyms: 4a-hydroxytetrahydrobiopterin dehydratase activity; pterin-4-alpha-carbinolamine dehydratase activity; pterin-4a-carbinolamine dehydratase activity
Parent terms: is a hydro-lyase activity
Aspect: molecular function
Evidence codes: IBA biological aspect of ancestor; IEA electronic annotation

Genes annotated directly (2):
- PCBD1 (pterin-4 alpha-carbinolamine dehydratase 1): enables, IEA; IBA
- PCBD2 (pterin-4 alpha-carbinolamine dehydratase 2): enables, IEA
